# regulation of feeding behavior (GO:0060259)

Organism: Drosophila melanogaster
Source: FlyEnrichr library GO Biological Process 2018
Set type: genes annotated to a Gene Ontology biological process

Genes (17):
- 5-HT2A (5-hydroxytryptamine (serotonin) receptor 2A)
- CrebB (Cyclic-AMP response element binding protein B)
- foxo (forkhead box, sub-group O)
- Galphas (G protein alpha subunit s)
- Gr43a (Gustatory receptor 43a)
- Ilp2 (Insulin-like peptide 2)
- InR (Insulin-like receptor)
- Itpr (Inositol 1,4,5,-trisphosphate receptor)
- Lk (Leucokinin)
- Lkr (Leucokinin receptor)
- mnb (minibrain)
- Pi3K92E (Phosphatidylinositol 3-kinase 92E)
- Pka-R1 (Protein kinase, cAMP-dependent, regulatory subunit type 1)
- ppk (pickpocket)
- RYa (RYamide)
- Sirt1 (Sirtuin 1)
- sNPF-R (short neuropeptide F receptor)
